# major mitochondrial derivative

Organism: Drosophila melanogaster
Source: Gene Ontology annotations
Aspect: cellular component
Evidence codes: IDA direct assay; IEA electronic annotation; ISS sequence or structural similarity

The larger of the two mitochondrial derivatives that arise by the unfolding of the Nebenkern during flagellum elongation; the major mitochondrial derivative is ovoid and darker than the minor derivative.

Genes annotated directly (15):
- S-Lap3 (Sperm-Leucylaminopeptidase 3): located in, IDA PMID:30802236; ISS; IEA
- CG1640 (uncharacterized protein): located in, IDA PMID:30802236
- Fum2 (Fumarase 2): located in, IDA PMID:30802236
- loopin-1 (loopin-1): located in, IDA PMID:30802236; ISS; IEA
- S-Lap8 (Sperm-Leucylaminopeptidase 8): located in, IDA PMID:30802236; ISS; IEA
- muc (midline uncoordinated): located in, IDA PMID:30802236
- ScsbetaA (Succinyl-coenzyme A synthetase beta subunit, ADP-forming): located in, IDA PMID:30802236
- Cat (Catalase): located in, IDA PMID:30802236
- S-Lap1 (Sperm-Leucylaminopeptidase 1): located in, IDA PMID:30802236; IEA
- CatB (Catalase B): located in, IDA PMID:30802236
- S-Lap7 (Sperm-Leucylaminopeptidase 7): located in, IDA PMID:30802236; ISS; IEA
- S-Lap5 (Sperm-Leucylaminopeptidase 5): located in, IDA PMID:30802236; IEA
- S-Lap4 (Sperm-Leucylaminopeptidase 4): located in, IDA PMID:30802236; ISS; IEA
- S-Lap2 (Sperm-Leucylaminopeptidase 2): located in, IDA PMID:30802236; ISS; IEA
- bb8 (big bubble 8): located in, IDA PMID:30802236

Identifier: GO:0016008
Parent terms: is a mitochondrial derivative
